Organism: Homo sapiens
Source: Enrichr library Rummagene signatures
Set type: gene sets mined from supplementary tables of open-access papers
Resource: https://rummagene.com/

Labelled down (71):
ACTA1, ACTB, ACTG1, ACTN1, ACTN4, ADAM15, ADAMTS5, AKT2, AMIGO1, B4GALT1, CD276, CD34, CD99, CDH1, CDH11, CLDN11, CLDN4, CLDN7, CLDN8, CNN2, CRAT, CTNNA1, CTNND1, DHX16, DLG1,
DSC3, EXOC4, FBN1, GNAI1, HADH, ICAM2, INPPL1, INSIG1, JUP, LAMA3, LAMC2, MADCAM1, MAP3K20, MPZL1, MSN, MYH10, MYH9, NECTIN4, NF2, NHERF4, NRAP, PALS1, PCDH1, PFN1, PIK3CB,
PLCG1, RASA1, SDC3, SGCE, SHC1, SHROOM2, SKAP2, SPEG, SRC, STX4, SYK, SYMPK, THY1, TJP1, TNFRSF11B, TSC1, TUBG1, VAV2, VCL, YWHAH, ZYX

Set: PMC5364060-NIHMS808256-supplement-supp table1.xlsx-LG1 Pathways Down - Genes-Apical Junction
Study: PMC5364060
